HumanCyc 2016
Organism: Homo sapiens
Source: Enrichr
Each entry lists genes taking part in a curated pathway.

## sphingomyelin metabolism/ceramide salvage Homo sapiens PWY3DJ-11281
Genes: SMPD4, SMPD3, SAMD8, SGMS2, SGMS1, SMPD2, SMPD1, ENPP7

## ketogenesis Homo sapiens PWY66-367
Genes: HMGCL, HMGCS2, BDH2, BDH1, ACAT1

## sucrose degradation Homo sapiens PWY66-373
Genes: TPI1, SI, ALDOC, GALM, KHK, ALDOB, TKFC, ALDOA

## D-galactose degradation V (Leloir pathway) Homo sapiens PWY66-422
Genes: GALT, GALK1, GALE, GALM, PGM2, PGM1

## GDP-glucose biosynthesis II Homo sapiens PWY-5661-1
Genes: HK1, PGM2, HK3, PGM1, HK2, GCK

## UDP-N-acetyl-D-glucosamine biosynthesis II Homo sapiens UDPNACETYLGALSYN-PWY
Genes: GFPT1, GFPT2, GNPNAT1, PGM3, UAP1

## mitochondrial L-carnitine shuttle Homo sapiens PWY-6111
Genes: CPT1B, CPT1A, CPT2, CPT1C, CRAT

## glycogen biosynthesis Homo sapiens PWY-5067
Genes: GYS2, UGP2, GBE1, GYG1, GYG2, PGM2, GYS1, PGM1

## zymosterol biosynthesis Homo sapiens PWY-6074
Genes: NSDHL, CYP51A1, LBR, HSD17B7, MSMO1, TM7SF2

## GDP-mannose biosynthesis Homo sapiens PWY-5659
Genes: MPI, PMM2, PMM1, GMPPA, GMPPB, GPI

## serotonin and melatonin biosynthesis Homo sapiens PWY-6030
Genes: TPH2, AANAT, TPH1, DDC, ASMT

## pyruvate decarboxylation to acetyl CoA Homo sapiens PYRUVDEHYD-PWY
Genes: PDHA2, PDHA1, PDHB, DLAT, DLD

## 2-oxobutanoate degradation Homo sapiens PWY-5130
Genes: BCKDHB, BCKDHA, MCEE, DBT, PCCB, PCCA, MMUT, DLD

## threonine degradation Homo sapiens PWY66-428
Genes: SDS, BCKDHB, BCKDHA, DBT, DLD, SDSL

## estradiol biosynthesis I Homo sapiens PWY66-380
Genes: CYP2A6, HSD17B1, HSD17B7, HSD17B11, CYP19A1

## glutathione redox reactions I Homo sapiens PWY-4081
Genes: GPX1, GPX3, GPX2, GSR, GPX4, GPX7

## ceramide de novo biosynthesis Homo sapiens PWY3DJ-12
Genes: SPTLC1, SPTLC2, KDSR, SPTLC3, SPTSSA, DEGS2, CERS1

## oleate biosynthesis Homo sapiens PWY-5996
Genes: FADS6, SCD, SCD5, ACOT2, ACOT4

## fatty acid activation Homo sapiens PWY-5143
Genes: SLC27A2, ACSL3, ACSL1, ACSL6, ACSBG2, ACSL5, ACSBG1, ACSL4

## allopregnanolone biosynthesis Homo sapiens PWY-7455
Genes: SRD5A2, AKR1C2, AKR1C1, AKR1C4, AKR1C3, SRD5A1

## androgen biosynthesis Homo sapiens PWY66-378
Genes: CYP17A1, SRD5A2, HSD3B1, HSD3B2, HSD17B3, AKR1C3, SRD5A1

## 2'-deoxy-α-D-ribose 1-phosphate degradation Homo sapiens PWY-7180
Genes: DERA, ALDH1B1, ALDH3A1, ALDH3B2, ALDH3B1, PGM2

## thyroid hormone metabolism II (via conjugation and/or degradation) Homo sapiens PWY-6261
Genes: UGT2B11, SULT1A2, SULT1A1, DIO1, DIO2, UGT1A8

## palmitate biosynthesis Homo sapiens PWY-5994
Genes: ACOT8, FASN, OXSM, ACOT2, ACOT7, RPP14, ACOT4

## nicotine degradation III Homo sapiens PWY66-221
Genes: UGT2B11, CYP4X1, CYP2G1P, CYP2U1, CYP2A6, CYP2S1, AOX1, UGT1A4

## NAD biosynthesis from 2-amino-3-carboxymuconate semialdehyde Homo sapiens PWY-5653
Genes: NMNAT2, NMNAT1, QPRT, NMNAT3, NADSYN1

## tryptophan degradation to 2-amino-3-carboxymuconate semialdehyde Homo sapiens PWY-5651
Genes: TDO2, AFMID, KYNU, HAAO, KMO, IDO1, IDO2

## lysine degradation II (pipecolate pathway) Homo sapiens PWY66-425
Genes: DHTKD1, ALDH7A1, AADAT, PIPOX, PYCR1, CRYM

## spermine and spermidine degradation I Homo sapiens PWY-6117
Genes: AOC3, SMOX, PAOX, SAT1, SAT2

## dopamine degradation Homo sapiens PWY6666-2
Genes: ALDH3A2, MAOB, MAOA, COMT, SULT1A3

## ethanol degradation IV Homo sapiens PWY66-162
Genes: ALDH3A2, ACSS3, CAT, ALDH2, ACSS2, ACSS1

## oxidative ethanol degradation III Homo sapiens PWY66-161
Genes: ALDH3A2, CYP2G1P, ACSS3, ALDH2, ACSS2, CYP2E1, ACSS1

## acetone degradation I (to methylglyoxal) Homo sapiens PWY-5451
Genes: CYP4X1, CYP2U1, CYP2A6, CYP2S1, AKR1B1, ADH1B, AKR1B10, CYP2E1

## bupropion degradation Homo sapiens PWY66-241
Genes: CYP4X1, CYP2U1, CYP2A6, CYP2B6, CYP2S1

## pyrimidine deoxyribonucleosides salvage Homo sapiens PWY-7199
Genes: TK1, DCK, TK2, TYMS, CDA

## glycine betaine degradation Homo sapiens PWY-3661-1
Genes: DMGDH, BHMT, SHMT2, SARDH, SHMT1

## folate polyglutamylation Homo sapiens PWY-2161
Genes: FPGS, SHMT2, MTHFD1L, SHMT1, MTHFD1

## histidine degradation Homo sapiens PWY-5030
Genes: HAL, AMDHD1, MTHFD1, UROC1, FTCD

## coenzyme A biosynthesis Homo sapiens COA-PWY-1
Genes: PANK3, PANK1, PANK2, PPCS, PPCDC, COASY

## ethanol degradation II Homo sapiens PWY66-21
Genes: ALDH3A2, ACSS3, ALDH2, ADH1B, ACSS2, ACSS1

